choline transmembrane transporter activity
Escherichia coli K-12, Gene Ontology annotations

Enables the transfer of choline from one side of a membrane to the other. Choline (2-hydroxyethyltrimethylammonium) is an amino alcohol that occurs widely in living organisms as a constituent of certain types of phospholipids and in the neurotransmitter acetylcholine.

Identifier: GO:0015220
Synonyms: choline permease activity
Parent terms: is a transmembrane transporter activity
Aspect: molecular function
Evidence codes: EXP inferred from experiment; IBA biological aspect of ancestor; IMP mutant phenotype

Genes annotated directly (2):
- betT (choline:H(+) symporter): enables, EXP PMID:1956285
- emrE (multidrug/betaine/choline efflux transporter EmrE): enables, IMP PMID:22942246; IBA
